negative regulation of flagellated sperm motility
Sus scrofa, Gene Ontology annotations

Any process that stops, prevents or reduces the frequency, rate or extent of flagellated sperm motility.

Identifier: GO:1901318
Parent terms: is a negative regulation of cilium movement; is a regulation of flagellated sperm motility; is a negative regulation of cilium-dependent cell motility; is a negative regulation of reproductive process
Regulates: negatively regulates flagellated sperm motility
Aspect: biological process
Evidence codes: IBA biological aspect of ancestor; IEA electronic annotation

Genes annotated directly (2):
- A0A287AZ32: involved in, IBA
- EPPIN: involved in, IBA; IEA
